LPIN2
Homo sapiens, miEAA, miRTarBase mature

microRNAs (2):
- hsa-miR-769-5p
- hsa-miR-335-5p
